# 4-DAMP

Organism: Homo sapiens
Source: DSigDB
Evidence: ChEMBL activity

Targets (1):
- EHMT2 (euchromatic histone lysine methyltransferase 2): Potency 1258.9 nM
